# Simpson-Golabi-Behmel syndrome type 2

Organism: Homo sapiens
Source: Alliance of Genome Resources disease annotations
Evidence codes: IAGP association of genotype and phenotype

A syndrome that has material basis in mutation in the OFD1 gene on chromosome Xp22 and is characterized by developmental delay, macrocephaly, and respiratory problems.

Associated genes (1):
- OFD1 (OFD1 centriole and centriolar satellite protein): implicated, IAGP

Identifier: DOID:0080342
Synonyms: SGBS2
Parent terms: is a X-linked recessive disease; is a syndrome; is a Multiple Abnormalities
